# positive regulation of ERK5 cascade

Organism: Mus musculus
Source: Gene Ontology annotations
Aspect: biological process
Evidence codes: IBA biological aspect of ancestor; IEA electronic annotation; ISO sequence orthology

Any process that activates or increases the frequency, rate or extent of signal transduction mediated by the ERK5 cascade.

Genes annotated directly (2):
- Alkal2 (ALK and LTK ligand 2): involved in, IBA; ISO
- Alkal1 (ALK and LTK ligand 1): involved in, IBA; IEA; ISO

Identifier: GO:0070378
Synonyms: positive regulation of BMK cascade; positive regulation of BMK signaling pathway; positive regulation of BMK signalling pathway; positive regulation of BMK1 cascade; positive regulation of ERK5 signaling pathway; positive regulation of MAPK7 cascade
Parent terms: is a positive regulation of MAPK cascade; is a regulation of ERK5 cascade
Regulates: positively regulates ERK5 cascade
